Organism: Homo sapiens
Source: miEAA, miRTarBase mature

microRNAs (9):
hsa-miR-1246, hsa-miR-1277-5p, hsa-miR-190a-3p, hsa-miR-26b-5p, hsa-miR-3201, hsa-miR-34a-5p, hsa-miR-4791, hsa-miR-5011-5p, hsa-miR-8076

microRNA set: CRADD
